Organism: Bos taurus
Source: Gene Ontology annotations
Aspect: biological process
Evidence codes: IEA electronic annotation

Genes annotated directly (2):
- LDLR (low density lipoprotein receptor): involved in, IEA
- SCARB1 (scavenger receptor class B member 1): involved in, IEA

GO term: regulation of phosphatidylcholine catabolic process
Any process that modulates the rate, frequency or extent of phosphatidylcholine catabolism. Phosphatidylcholine catabolic processes are the chemical reactions and pathways resulting in the breakdown of phosphatidylcholines, any of a class of glycerophospholipids in which the phosphatidyl group is esterified to the hydroxyl group of choline.
Identifier: GO:0010899
Parent terms: is a regulation of phospholipid catabolic process; is a regulation of phosphatidylcholine metabolic process
Regulates: regulates phosphatidylcholine catabolic process
